# serine-type exopeptidase activity

Organism: Drosophila melanogaster
Source: Gene Ontology annotations
Aspect: molecular function
Evidence codes: IEA electronic annotation

Catalysis of the hydrolysis of a peptide bond not more than three residues from the N- or C-terminus of a polypeptide chain by a catalytic mechanism that involves a catalytic triad consisting of a serine nucleophile that is activated by a proton relay involving an acidic residue (e.g. aspartate or glutamate) and a basic residue (usually histidine).

Genes annotated directly: enables, IEA (6):
CG11626, CG3734, CG2493, CG3739, CG18493, CG9953

Further genes annotated to more specific terms (6):
- CG31821 (uncharacterized protein)
- CG31823 (uncharacterized protein)
- CG32483 (uncharacterized protein)
- CG4572 (uncharacterized protein)
- hiro (highroad)
- TppII (Tripeptidyl-peptidase II)

Identifier: GO:0070008
Parent terms: is a serine-type peptidase activity; is a exopeptidase activity
Child terms with annotated genes: serine-type carboxypeptidase activity (6); tripeptidyl-peptidase activity (1)
